# Disorders of Sex Development

Organism: Homo sapiens
Source: DisGeNET, curated associations
Class: Congenital Abnormality

Associated genes (7):
- HSD17B3 (hydroxysteroid 17-beta dehydrogenase 3): score 0.36; CTD; 1 papers
- LHCGR (luteinizing hormone/choriogonadotropin receptor): score 0.32; CTD; 1 papers
- AKR1C1 (aldo-keto reductase family 1 member C1): score 0.30; CTD; 1 papers
- AKR1C2 (aldo-keto reductase family 1 member C2): score 0.30; CTD; 1 papers
- DHCR7 (7-dehydrocholesterol reductase): score 0.30; GENOMICS_ENGLAND; 1 papers
- PPP1R12A (protein phosphatase 1 regulatory subunit 12A): score 0.30; GENOMICS_ENGLAND; 1 papers
- AKR1C3 (aldo-keto reductase family 1 member C3): score 0.30; CTD; 1 papers

UMLS: C0036875
